Organism: Mus musculus
Source: miEAA, miRTarBase mature

microRNAs (3):
mmu-miR-17-5p mmu-miR-19b-3p mmu-miR-301b-3p

microRNA set: Cds1
